Organism: Gallus gallus
Source: miEAA, miRBase Seed family mature

microRNAs (2):
- gga-miR-1626-3p
- gga-miR-6584-5p

microRNA set: CUGGAAG
